Organism: Homo sapiens
Source: Harmonizome dataset Pathway Commons Protein-Protein Interactions
Set type: interacting protein
Association: protein-protein associations from low-throughput or high-throughput protein-protein interaction data
Measurement: association by data aggregation

Genes (1):
UBC

Gene set: CELF5
CUGBP, Elav-like family member 5. This gene encodes a member of the the CELF/BRUNOL protein family, which contain two N-terminal RNA recognition motif (RRM) domains, one C-terminal RRM domain, and a divergent segment of 160-230 aa between the second and third RRM domains. Members of this protein family regulate pre-mRNA alternative splicing and may also be involved in mRNA editing and translation. Alternatively spliced transcript variants have been found for this gene. [provided by RefSeq, Jan 2012] (NCBI Entrez Gene Database, 60680)
Link: http://www.ncbi.nlm.nih.gov/gene/60680
